Transcription factor: FOXG1 (forkhead box G1)
Species: Homo sapiens
Database: ChEA3, GTEx co-expression library
Content: the 300 genes whose expression follows the factor's most closely across GTEx samples

Co-expressed genes (300):
ARNT2 ADGRB2 CACNG3 CTNNA2 FBXL16 GABRA2 SNX32 SLC1A2 GRIA3 SMIM45 GRIN2B DLGAP2 DPF1 PPP2R2B KCNF1 RIMS4 STK32C NCAN ARF3 ELFN2 DLGAP3 PLPPR5 SNPH CHN1 SH2D5
MGAT5B SNTG1 TSPAN7 ASPNAT LRRC7 FAM171B NRG3 KCNK4 KCNH3 MAP3K10 JPH3 C2orf80 ADGRB1 KCNQ3 ITPKA PSD LINC01122 SLC25A23 JAKMIP1 SEPTIN5 CTNND2 NR2E1 SHISA7 CRACDL IDS
FXYD7 CAMK1G DLG4 LMTK3 SERP2 ACTR3B ASTN1 CYP46A1 BRINP2 CASKIN1 CSPG5 BAIAP2-DT KIF5A LINC02282 LHX2 CHRM1 NCS1 HSD11B1L CA11 PPP3R1 CAMKV ICAM5 CTXN1 PALM PLPPR3
LZTS1 PACSIN1 WNT10B PPP4R4 CDK5 PPP2R2C BTBD9 NETO1 LIN28B-AS1 KCNJ4 NECAB2 CHST1 EPHX4 AK5 CDH9 AJAP1 CIT CSMD1 NRSN1 NRGN SYT5 LGI1 GNAO1 YJEFN3 DLG2
PRKCG CALM3 BRSK1 LRTM2 PCDH8 DCTN1-AS1 LRRTM1 SLC6A1 CAMK2N1 GABRA4 PLPPR4 HHIPL1 KCNAB2 WASF1 NRSN2 ABHD8 BRINP1 GRM3 DCX LANCL2 DCLK2 MCF2L2 GABRB3 SEPTIN3 NIM1K
JPH4 SP9 PIANP CSRNP3 FRMPD4 CDH4 PPP1R16B CAMK2A MMP17 DACH2 KCNN1 GRIA2 RGS20 CDK5R2 CELF5 KCTD16 KBTBD11 NECAB1 TAGLN3 ABI2 MAP1A VSTM2A PRMT8 C11orf87 ANKS1B
LRRC4C VSTM2A-OT1 MAPK10 OSTM1-AS1 DEAF1 FAIM2 HAR1B CADM2 KCTD17 RASL10A PPFIA2 TMEM132D FKBP1B ABR SNN KCNIP1 LRRTM2 CFAP20DC-AS1 ACBD7 CHST10 CHRNB2 RNF208 CACNA1E ATP6V1H PHF24
CCDC106 SOWAHA RAB6B GPC5 ARHGEF4 LRRC4B CPLX1 SCG3 PCYT1B PDZD4 TMEM132B CPNE6 PTPRN2 STMN3 WSB2 LINGO1 RUNDC3A NGEF THRA EFNB3 DPP10 FAM81A NYAP1 SFXN5 CDH8
FBXO41 SLC35F1 GRIN1 PPP3CA HCN2 RGS7 KIRREL3 KIAA0319 CDIP1 C1QTNF4 MIR9-2HG ENTREP2 MORN4 NCAM2 ARHGEF9 ATCAY SYN2 MYT1L KIF1A ZNF365 LSAMP LINC01551 SEMA6B CACNG8 NTRK2
RAB3A CACNG7 HSPBP1 GNB1 HABP4 MT3 DGKZ KIF3C STOX1 DLL3 PNMA2 LRRTM3 TTYH1 BAALC GNG3 CSMD3 NSG2 CPE SOX1-OT ST8SIA3 NCDN BCAN AP1S1 ARPP19 MLC1
B3GAT1 HEPACAM OMG CGREF1 GAD1 PRKCB FMN2 AKAP5 NRCAM PLCB1 NGRN GRM7 MIR124-2HG NSMF MAP2 VXN GABRA5 PTPRD-DT PRKAR1B BRD3OS SORCS3 NOVA2 RAB40B SLC1A3 PFN2
HPCAL4 OLFM1 GABBR1 GLRB NSF NLGN3 CEP15 SYN1 VSTM2B AMZ1 SYT11 EPB41L1 CDK5R1 THY1 TTBK1 GRID1 ZMAT4 CEND1 STOML1 APBA1 NPAS3 PTPRZ1 DDAH1 AGBL4 RAPGEF4
